Gene list: MP_ABNORMAL_LONG_BONE_EPIPHYSEAL_OSSIFICATION_ZONE_MORPHOLOGY
Species: Mus musculus
Database: MSigDB 2026.2.Mm, Mammalian Phenotype Ontology
Description: any structural anomaly of the layer of the epiphyseal plate where new bone matrix is deposited
Exact source: MP:0006399

Members (9):
- Dym (dymeclin)
- Thra (thyroid hormone receptor alpha)
- Dusp6 (dual specificity phosphatase 6)
- Fgfr3 (fibroblast growth factor receptor 3)
- Fgfr2 (fibroblast growth factor receptor 2)
- Runx2 (runt related transcription factor 2)
- Ptpn2 (protein tyrosine phosphatase, non-receptor type 2)
- Gsx1 (GS homeobox 1)
- Col2a1 (collagen, type II, alpha 1)
